Set: TYRPHOSTIN 47
Species: Homo sapiens
Database: Harmonizome dataset DGIdb Drug Targets 2026
Link: https://dgidb.org/results?searchType=drug&searchTerms=TYRPHOSTIN 47
Set type: drug
Association: protein-drug associations by data aggregation and curation
Measurement: association by data aggregation

Genes (16):
- ALOX12 (arachidonate 12-lipoxygenase, 12S type)
- ALOX15B (arachidonate 15-lipoxygenase type B)
- NFKB1 (nuclear factor kappa B subunit 1)
- HIF1A (hypoxia inducible factor 1 subunit alpha)
- ALOX15 (arachidonate 15-lipoxygenase)
- RECQL (RecQ like helicase)
- APEX1 (apurinic/apyrimidinic endodeoxyribonuclease 1)
- MAPK1 (mitogen-activated protein kinase 1)
- HPGD (15-hydroxyprostaglandin dehydrogenase)
- POLK (DNA polymerase kappa)
- ALDH1A1 (aldehyde dehydrogenase 1 family member A1)
- HSD17B10 (hydroxysteroid 17-beta dehydrogenase 10)
- MAPT (microtubule associated protein tau)
- CYP2C19 (cytochrome P450 family 2 subfamily C member 19)
- CYP1A2 (cytochrome P450 family 1 subfamily A member 2)
- CYP3A4 (cytochrome P450 family 3 subfamily A member 4)
